Phenotype: decreased urine phosphate level
Species: Mus musculus
Database: Mouse Genome Informatics, Mammalian Phenotype annotations of single-gene genotypes
Description: reduced phosphate amount in the urine
Identifier: MP:0002902
Synonyms: hypophosphaturia; reduced urine phosphate level
Parent terms: is a abnormal urine phosphate level

Genes whose perturbation gives this phenotype (3):
- Casr (calcium-sensing receptor): Casr<Nuf>/Casr<Nuf> PMID:15347804
- Tmem174 (transmembrane protein 174): Tmem174<tm1Myz>/Tmem174<tm1Myz> PMID:35459732
- Slc34a2 (solute carrier family 34 (sodium phosphate), member 2): Slc34a2<tm1Sega>/Slc34a2<+> PMID:21816756
